Pathway: p38 MAPK signaling pathway
Species: Homo sapiens
Database: Rat Genome Database Pathway Ontology annotations
Description: A SAPK MAPK pathway that plays an important role in inflammation and may be involved in several forms of cancer.
Identifier: PW:0000198
Parent terms: is a stress-regulated MAPK signaling pathway
Evidence codes: EXP inferred from experiment; ISO sequence orthology; TAS traceable author statement

Genes annotated directly (39):
- ADM (adrenomedullin): ISO PMID:16157033
- BNIP2 (BCL2 interacting protein 2): TAS PMID:20626350
- CCM2 (CCM2 scaffold protein): EXP from PID; TAS PMID:17481747; TAS PMID:20626350
- CDC42 (cell division cycle 42): TAS PMID:20626350
- CDON (cell adhesion associated, oncogene regulated): TAS PMID:20626350
- DLK1 (delta like non-canonical Notch ligand 1): TAS PMID:20626350
- DUSP1 (dual specificity phosphatase 1): TAS PMID:20626350
- DUSP10 (dual specificity phosphatase 10): TAS PMID:20626350
- DUSP16 (dual specificity phosphatase 16): TAS PMID:20626350
- DUSP9 (dual specificity phosphatase 9): TAS PMID:20626350
- IRF1 (interferon regulatory factor 1): ISO PMID:15141302
- MAP2K3 (mitogen-activated protein kinase kinase 3): EXP from PID; TAS PMID:17481747; ISO PMID:16183734
- MAP2K6 (mitogen-activated protein kinase kinase 6): EXP from PID; TAS PMID:17481747; ISO PMID:16183734
- MAP3K11 (mitogen-activated protein kinase kinase kinase 11): TAS PMID:20626350
- MAP3K20 (mitogen-activated protein kinase kinase kinase 20): TAS PMID:20626350
- MAP3K3 (mitogen-activated protein kinase kinase kinase 3): EXP from PID; TAS PMID:17481747; TAS PMID:20626350
- MAP3K4 (mitogen-activated protein kinase kinase kinase 4): EXP from PID; TAS PMID:20626350
- MAP3K5 (mitogen-activated protein kinase kinase kinase 5): EXP from PID; TAS PMID:17481747; TAS PMID:20626350; 1 more
- MAP3K7 (mitogen-activated protein kinase kinase kinase 7): EXP from PID; TAS PMID:17481747; TAS PMID:20626350; 1 more
- MAP3K8 (mitogen-activated protein kinase kinase kinase 8): TAS PMID:20626350
- MAPK11 (mitogen-activated protein kinase 11): EXP from PID; TAS PMID:17481747
- MAPK12 (mitogen-activated protein kinase 12): TAS PMID:17481747
- MAPK13 (mitogen-activated protein kinase 13): TAS PMID:17481747
- MAPK14 (mitogen-activated protein kinase 14): EXP from PID; TAS PMID:17481747; ISO PMID:16407200
- MAPK8IP2 (mitogen-activated protein kinase 8 interacting protein 2): TAS PMID:17481747
- MAPKAPK2 (MAPK activated protein kinase 2): TAS PMID:16421520
- MAPKAPK3 (MAPK activated protein kinase 3): TAS PMID:16421520
- MAPKAPK5 (MAPK activated protein kinase 5): TAS PMID:16421520
- MKNK1 (MAPK interacting serine/threonine kinase 1): TAS PMID:16421520
- MKNK2 (MAPK interacting serine/threonine kinase 2): TAS PMID:16421520
- PPM1D (protein phosphatase, Mg2+/Mn2+ dependent 1D): TAS PMID:20626350
- RAC1 (Rac family small GTPase 1): EXP from PID; TAS PMID:17481747
- RPS6KA4 (ribosomal protein S6 kinase A4): TAS PMID:16421520
- RPS6KA5 (ribosomal protein S6 kinase A5): TAS PMID:16421520
- SPAG9 (sperm associated antigen 9): TAS PMID:20626350
- TAOK1 (TAO kinase 1): EXP from PID; TAS PMID:20626350
- TAOK2 (TAO kinase 2): EXP from PID; TAS PMID:20626350
- TRAF2 (TNF receptor associated factor 2): EXP from PID; ISO PMID:12215209
- TRAF6 (TNF receptor associated factor 6): EXP from PID; TAS PMID:20626350

Genes annotated directly: EXP from PID (15):
- TXN (thioredoxin)
- MAP3K6 (mitogen-activated protein kinase kinase kinase 6)
- TAB2 (TGF-beta activated kinase 1 (MAP3K7) binding protein 2)
- TAB1 (TGF-beta activated kinase 1 (MAP3K7) binding protein 1)
- ATM (ATM serine/threonine kinase)
- CALM3 (calmodulin 3)
- GADD45A (growth arrest and DNA damage inducible alpha)
- MAP3K1 (mitogen-activated protein kinase kinase kinase 1)
- CAMK2B (calcium/calmodulin dependent protein kinase II beta)
- GADD45B (growth arrest and DNA damage inducible beta)
- CALM2 (calmodulin 2)
- TAOK3 (TAO kinase 3)
- GADD45G (growth arrest and DNA damage inducible gamma)
- MAP3K10 (mitogen-activated protein kinase kinase kinase 10)
- CALM1 (calmodulin 1)
